Organism: Homo sapiens
Source: TFLink, small- and large-scale evidence

Targets (2294):
CYC1, LMBRD1, GIGYF2, MAN2C1, PPP1R15A, BNIP1, CD2BP2, PAGR1, VIRMA, P3H1, IQCH, STK32C, FAM163B, DOCK4, CCDC175, SGMS2, WRAP53, SLCO1A2, DDAH2, DNAJC25-GNG10, AOPEP, ZNF350, AHSA1, ZC3H18, ZBTB16,
CALR3, UNC119B, ABCF1, COQ4, ALG12, RPA2, SNRNP40, WDR77, ATF1, GPBP1L1, NR3C1, ANKRD50, SEC62, STX10, ARPC2, AP1G1, RSL24D1, KIF1A, ADRM1, EDN1, IMP4, OAS1, FEM1B, KIF15, KIF20A,
SUPT7L, SVEP1, SIDT2, TNFRSF10B, RBBP5, ZMPSTE24, DDX39A, CHD8, UBA5, AKR1C3, TTC31, FAM13C, MLH1, PIGO, TOGARAM2, PLEKHM3, HCFC1, ACIN1, PRDM1, GADD45GIP1, GZMK, C2orf42, MTF2, PICK1, KDM3A,
FGF10, HMGB1, EXOSC9, CRADD, ARHGDIB, NDUFS4, GP2, TMEM87A, RNF40, EMC4, OSBPL11, CATSPERD, SNRPD1, CCN2, METTL15, ACSF3, ZNF793, NFYA, DDIAS, SLTM, PSMC5, ZKSCAN1, CLN3, NFYC, GOPC,
PEPD, STARD7, MBTPS2, NLRP14, RUNX1T1, HIPK1, FBXO48, WBP1L, GATB, PAPOLG, POLR3B, TTC16, RPS20, DYNC2I2, ECE2, TBC1D23, SLC27A5, DLG2, WFIKKN2, SUGCT, NBR1, VANGL2, HMGXB4, HMGCL, MATN3,
ZC3H6, PDE2A, FMC1, RNF123, MBD1, SIRAL1, NHSL3, CIAPIN1, CHD2, ATP5MF-PTCD1, NFKBIL1, KCTD5, OTX2, SMARCE1, LRRC41, TPM1, NELFA, DIO1, MRPL50, PRMT5, NTAN1, TAMM41, HSPA6, POLG, GET3,
EFHC1, AP3D1, RBBP4, SNRPA, DPPA4, RPS17, EMC6, ZNF461, TOGARAM1, MEPCE, MRPL51, CPSF1, NDUFA3, ANKRD37, MIX23, MST1, OAZ1, MTIF2, KCTD10, MYEF2, ARMC5, KIAA0319L, NOXO1, SPCS2, SLC25A12,
RPL23A, TBPL1, IRAG1, ERGIC2, ODAD2, TRIP11, UTP20, PMPCA, INO80B, AP4S1, KBTBD2, ARNT, USP53, SPHK2, PLPBP, CTDNEP1, TAX1BP1, TNRC18, SIRAL2, METTL4, TTC27, ACADSB, ODAM, CNTD1, PGBD4,
SLC22A5, ALDH1A2, BRIX1, PTCD1, EEF1B2, ZNF25, RIF1, ZNF587B, ZNF649, JMJD4, C6orf136, HIRIP3, TSR1, HACD2, RPAP1, TPRKB, SPON2, CSPP1, KNTC1, OSBP, ZNRF1, SLC68A1, PGBD3, CELF1, U2SURP,
AKT2, MRPS15, PRDX5, MRM3, MAS1, TOR1A, MTX3, C14orf39, RBFOX2, ZNF391, EXTL3, ZNF609, SLC25A39, ARHGAP28, TRUB2, EMG1, C14orf119, CREM, ZFYVE26, RBM15, SEC24C, RBM48, MICU2, VPS50, CTNNA2,
PISD, UBAP2L, CTF1, KDM1A, ILF2, LOC441493, CAPRIN1, ATG12, BBC3, WSB1, ELN, NECAP1, PFDN1, EEF1AKMT4, YBEY, USPL1, KIF20B, PIK3C2B, SLMAP, DMAC2, NOL8, NAPEPLD, WDR82, IL1R1, IST1,
CCDC192, TMEM69, GTF3C6, ZNF317, QSOX2, TCEANC2, RAD1, ZFHX2, FBXO28, MAIP1, ZBED6, KIAA0586, LMAN1, RPS6KB2, ODAD3, KIF22, NSRP1, CAPZA2, SAR1B, SNRPB, VPS33A, SNX5, PHF8, HECTD3, MIR9-1HG,
NIPA1, NDUFB5, DCP1A, ZFP36L1, PAIP2, MED24, BANP, RARS1, THAP4, EIF1AD, LTAP1, TUT7, CCNC, H4C1, NOXA1, UROD, RPS4Y1, GRWD1, DIP2B, DDX46, TOR1AIP1, ATG4B, PIH1D2, MED6, OR51M1,
SMCR8, CNOT6, PRPSAP1, METTL26, FKRP, NFKBIB, ALKAL2, CDH13, SMIM26, DNAJC25, MYL6, TAF8, CCT6B, MKRN2, ADAM28, GREB1, TTC4, XXYLT1, MOK, EARS2, SEC16B, PSMF1, ING5, LMAN2, MTERF4,
C12orf60, SUV39H2, TIMM50, LZIC, PTCD2, BTBD3, CSRNP2, SDE2, ATF4, TMEM79, SRCAP, PRP4K, CYTH2, EXOSC3, RASGRP3, PUF60, PDE6D, SON, NDUFA9, QRSL1, AAR2, NOLC1, C21orf58, ZNF358, WDR18,
NDUFS3, GTF2E1, CPSF7, ITGB3BP, C11orf68, BCL7C, GEMIN7, MT-ND3, THTPA, FAM151A, NUF2, ZNF230, ROR1, HSPB6, C2CD2L, ZFTRAF1, SALL2, TRMT2A, PHF23, EME2, MARK2, AURKAIP1, ACO2, RPS18, DAB2IP,
LYL1, LMCD1, SP3, B3GALT6, SLC39A9, YLPM1, GFER, ZCCHC17, FASTKD5, CCND3, CEP350, KREMEN1, NDUFS8, CHN2, TRMU, PSME3IP1, BORCS8, LEO1, SMG7, ZZEF1, PCNX2, FHIT, CCDC86, MEIS1, ZNF830,
UBXN11, CSTPP1, ATP5PB, SEMA6C, FIZ1, LIN9, TAS2R14, UBXN7, APBB3, RAB17, MACC1, KDM2A, RBM25, PFDN6, NPL, LSM14A, LUC7L3, KNL1, ZNF606, BSDC1, PLSCR5, THEM4, STAMBP, NID1, ANAPC7,
HDAC4, GTF3C5, VMA22, CCNK, NKX2-2, SLC7A7, TNFAIP3, STXBP3, ADK, MFN1, CHFR, TMCC3, RSBN1, PEX7, TIMM29, AK9, BAD, GHITM, B9D2, KIF1B, APC, C19orf44, TCF12, SARS2, KPNA5,
NCOA7, SLC71A1, RUFY1, SACK1D, ZNF227, GDF5, BLTP3B, ICE2, ZNF581, ELP5, UQCC6, B4GALT3, ACTR3B, NELFB, NARS1, EXOSC10, GABRP, ZNF579, TPK1, MTRF1, TEPSIN, BOP1, ORC1, MAP2K5, YJU2,
DERA, PSMG3, ALOXE3, GSC, TXNDC15, UFD1, NUP88, RPL37, NEBL, RNF44, PAWR, COQ5, TCTN2, UFC1, LTN1, VPS37B, PIN4, CFAP298-TCP10L, TRPV3, POLDIP2, HNF4A, SYNCRIP, FANCM, LIN28A, ATP6V0D2,
TYW5, TIMM44, SLC22A2, PRKCE, ATAT1, RNF185, UBL3, ZNF772, TSC1, ATPAF2, KRR1, LCA5, EMC7, THBS4, CRAT, SPATA4, NFAT5, ADAM17, ZNF524, ZBED5, CLK3, SPHK1, ZNF165, PPWD1, RAD23B,
PIGL, PCLAF, SERINC3, SLC35A3, PTRHD1, CLPB, ZNF513, GPR151, TMEFF1, WDR33, PEX13, LAS1L, EIF3F, CCDC167, B4GAT1, WNK3, NDUFB3, TEFM, PPFIA4, NMT1, ZFC3H1, STMN1, MSRA, DSTYK, DPP9,
VWA3A, ACP2, IPO8, SLC39A14, ADAMTS12, HNRNPUL1, EHMT1, RBM15B, PDE4D, INO80B-WBP1, ACTMAP, LMLN, ZNF212, SETDB2, TAF2, ENPP3, NME1, SDF4, RMI2, SDHAF2, ATG5, PFKM, FERRY3, OTUD7B, INO80E,
SDHB, NCSTN, POLR2M, ATL2, HNRNPM, RPL35A, DNAJC24, COPS7B, SESN1, COQ3, CUEDC2, FRAT2, NEK6, MGAT1, ACOX2, CCDC59, PRPF38B, GATA2, TP53TG5, FAM120B, NOL12, EBAG9, TOP3A, ZNF688, BBS1,
KMT5B, SEC23IP, SLC7A6, NR1D2, CDX2, SRSF1, TSLIG1, EGLN3, CWC22, DNLZ, GLRX3, LARS2, LARP7, UBB, GSAP, GLO1, ASL, DLX1, FBXO11, EXD3, ZNF740, POU2F1, ASAP3, PEX14, MYDGF,
CRELD2, ZNF264, MRPL48, AAGAB, MSI1, POPDC2, PCNT, ZBTB40, AMOTL1, RPS11, GDI2, SEPTIN7, RNF6, APIP, BABAM1, TBC1D14, MRFAP1L1, CSNK1A1, VWF, INTS14, CPEB4, IL7R, ZSCAN9, AGAP3, RAB1A,
ZNF268, COX16, BANF1, PTGIR, NFASC, SNAP25, USP31, CENPO, SPRED1, TPGS2, NOL9, CDK5RAP1, SNX1, TMEM88, RCHY1, PDHX, SEMA5B, MRPS35, THSD7A, SEMA3F, PLA2G6, FKBP3, CRYGN, POGLUT1, NOP16,
ALKBH8, MED19, SFPQ, DGKA, ANO1, SULT1C4, C18orf21, CENPP, ATXN2L, RAP2A, DYNLT4, HNRNPDL, SINHCAF, SEPTIN2, GPC2, ARHGEF37, HSF1, TBC1D19, ENC1, PCM1, DDX5, SENP1, RAB7A, FAM227B, COX8A,
TMEM68, SENP6, TBC1D22B, ZNF630, LMAN2L, NARF, ING4, ZSCAN2, TNC, MRPS12, ZDHHC6, PPIL3, GTF3C2, TAX1BP3, PPP2R2A, TAB3, MRPL20, GIN1, PEF1, RPTOR, NSFL1C, SBNO2, HMGB2, SPRY4, PARVA,
RNF19A, INTS4, SEC23B, VAC14, SRP9, PRKCSH, NOP53, UBOX5, CFAP298, COMMD2, TMEM94, SOD2, DOCK8, ZNF302, YPEL5, LOC400499, ELOB, GPR137, METTL9, PLEKHA7, ZNF300, SFT2D1, SPINK5, ZNF189, ST6GAL1,
VWA8, VIL1, CFAP418, NSA2, SH3BP5L, IFTAP, EIF4A1, PTPRZ1, CDRT4, SLC25A44, SEC13, RNF167, ARFGEF2, ZNF484, THAP3, H2AC6, SEC24A, HUS1, TMEM222, RFX5, VPS11, PPIP5K2, AP2B1, RPN1, ENSA,
PES1, SLC25A26, TTC17, FNBP4, PTPN21, MAP3K12, KATNB1, SF3A3, QTRT1, PTMA, TIGD6, ZNF611, SUGT1, PCGF1, LEMD2, CFL1, NFE2L1, SEC22B, INTS8, NFIB, SLC25A11, ISG20, CNDP2, HDAC7, C1QTNF6,
RTN4, JRK, RNF19B, LMO7, UQCRC1, TOR1B, ZNF551, SDHC, MRPL21, RPL30, PPP1R12A, PSME4, MCEE, RER1, AAMDC, GUSB, METAP1D, USP37, UBIAD1, EBF2, HJV, ARAP3, PSCA, TAF5, DDX6,
ZNF549, ARL14EP, ERC1, PNRC2, BLOC1S6, ZHX1, NACA, NPM1, BROX, ZNF589, LRRC37A3, PPP1R15B, MRPS28, MORN4, RCC1L, SASS6, GFI1B, GSTCD, TMEM242, KCNIP1, SP5, RANBP3, MPLKIP, METTL25, PTBP1,
NKX2-1, CHTOP, RPF2, MRPS27, RBM12, SNX16, C22orf39, BMS1, SAMD3, SNW1, WDR48, COA7, LTA4H, ABCE1, H3-3A, RBM4B, SERBP1, SP2, RHBDD2, WIPF2, CCDC124, TARS2, PER2, EIF4E2, RERE,
ST8SIA1, ZNF646, PEX19, YWHAZ, AUTS2, UBE2W, ZNF821, PNISR, GPATCH4, CYB5R5, CCDC97, RBM33, ALG3, DROSHA, EIF4B, CLTA, MRPS18C, SRRM1, COPS4, BRF2, PDIA4, ZNF875, EIF4G3, FAM222B, SHARPIN,
ERBB4, OVCA2, SLC12A1, USP54, TRMT1, FLVCR2, DTL, MT-ND4, ZNF669, WDFY2, VIM, UBE2L3, KANSL2, FAM186A, RGS5, UQCRC2, CPLX1, CCDC174, EXOSC4, GSTO1, EXOC7, SMYD5, ST7L, VPS51, TSEN15,
SMAD7, ID2, IBA57, FAM234B, CNBD2, DAOA, PDE4B, ZNF207, B3GNT5, ARID1A, ZSCAN23, EMSY, PDCD6, PRKAB2, ZNF501, USF1, NIF3L1, SNRNP35, CCDC142, ZNF775, MCM5, N4BP2L2, ACCS, TIAL1, CDIN1,
DESI2, WDR46, DRG2, SLC4A1AP, FXR2, SFTA3, STAMBPL1, KIAA1586, BRD8, RTN4IP1, MRPS7, MBD2, AGA, TNRC6A, ALDH7A1, COPA, UBE2M, TM2D3, ACAD11, TMEM126A, TMEM51, LYRM7, DUS1L, EIF3A, ZNF770,
CNOT3, RPL4, ZNF3, IGHMBP2, DHX32, COG4, DHX38, FARP1, WAPL, ATP8B2, PPP2R5C, GLOD4, SHLD1, HECTD4, MARK3, TGS1, IDH3B, RANBP6, EXD2, GTF2IRD1, CELSR1, SAMD14, CENPL, KMT5C, NRXN3,
TMEM11, MIDN, PUM1, ADA2, SELENOH, ZNF764, FDPS, ZNF585A, BAX, CYB5R3, ZNF408, DDX47, WDR7, ATG14, EEFSEC, KYAT3, TM9SF4, NAPB, KMT2E, LONP1, MRPL46, MFAP3, ZNF205, PMF1, ERAL1,
NRF1, PGS1, NDUFC2, PAK4, TNFRSF12A, DPP4, ACTR8, PEX1, ASH1L, SNX13, HYCC2, S100Z, SPRYD4, RBM28, MPC2, SEMA5A, MRTFA, TLE6, UBE2J2, PPP1R12B, FBXO21, GET4, MANF, ZNF35, TCP11L1,
OCIAD1, STMN3, PPP1R8, FBXO45, KBTBD4, ZNF41, ZNF276, ABCA4, PIK3C3, WDR83OS, TPM3, PBX1, DTWD1, PLAAT3, ZNF181, NR2C2, TBC1D4, CCNL2, FAF2, ZBTB45, CFTR, PAMR1, ZNF853, RNASE11, ATP6V1B2,
WDFY3, LRRC7, TXNL4B, MRPL37, TRIT1, AHNAK, TAFA2, IFT56, RPS29, NCOA4, ASH2L, TIGD1, DNAJC2, PTPA, L3MBTL2, ZNF277, FAM204A, GNL3L, WTAP, FBXO38, TBC1D17, CLPP, ELF1, WBP11, DTD1,
THAP10, ANKRD13A, CXXC4, FRA10AC1, KDM4B, MITD1, DENND4A, SNX27, RABL3, BUD23, CBX5, ELAPOR2, ZNF318, PABPN1, PROM1, RAB6A, CHMP1B, KNSTRN, RPL29, CCNL1, LTO1, PHF5A, NUDCD1, ZNF641, ZNF763,
GLT8D2, ATRX, POU2AF1, EOLA1, NEDD4L, NUP54, TATDN3, AFTPH, RAB28, VPS52, MORC3, RBM5, RANBP10, ZNF569, KAT7, YIPF7, CRB1, TPGS1, CRKL, DDX1, UMPS, CER1, ZNF518A, LRP2BP, TXNL1,
ZNF839, PRKAR1A, ENTR1, SPIN4, NBL1, FASTKD1, PZP, ZNF185, RPS7, HOOK2, PPP1R16B, TMEM187, FUZ, BLOC1S5, ZNF624, HSPA8, THBS3, MRPL1, SRSF2, SKIDA1, SPINK4, RAB3GAP1, ACBD6, ATP6V1G2-DDX39B, WDR36,
MTDH, VCPKMT, TSSK6, IWS1, CSDE1, R3HDML, EFCAB14, CAPN14, WNT3, PRR5L, DHPS, ZNF623, CECR2, VTI1A, MRPL33, NR1H2, STOML2, ADAMTS18, YIPF2, CTNNB1, ZNF846, MARCKS, KIAA1328, GPRIN2, PFDN5,
REXO4, VMA12, SLC39A13, PCTP, PDXK, PUM2, OARD1, TMEM41A, CALB1, ZNF668, RAD51AP1, TMEM101, PCNP, INTS7, HDAC2, SPAG8, TSNAXIP1, FARSA, IL4, GTF2H4, ZNF326, BCL2L11, RITA1, MRPL30, NCOA5,
GUCD1, MFF, TIA1, TBC1D13, MEF2B, FN1, CENPK, FBXO22, ACKR3, DOCK7, UBE3B, ZNF280D, STC2, KLK11, CCDC71, RBM26, PDIK1L, ZNF143, GPR176, NBAS, SEPTIN4, ISCU, CCNI, SLIRP-OT1, CCDC71L,
ETV4, PARD6B, STAG3, TTK, PLCD4, HCFC2, PAM, SRBD1, NUDCD3, SORBS2, FAM193B, ADAMTS9, SAFB, CD33, ZNF304, CTSB, ATP6V1G2, DMD, SNRPD3, KRT8, SLC38A8, USE1, LPAR2, ACYP2, CHN1,
RSF1, LRIF1, GALNTL5, MRPL52, BCL2L13, GATM, SIRT4, SUPT5H, CCDC186, STX18, CNP, XRRA1, SLC27A4, NSL1, COL13A1, ZNF226, MTBP, FAM227A, SLC35A4, ANGPT2, URM1, PCID2, TLE2, HEMK1, MAP1LC3B,
RAB1B, PSMB5, PTRH1, ANAPC10, KMT2B, QRICH1, STRADB, RAB11A, PRSS27, SLC25A13, ZBTB38, CWC27, AKAP3, SREK1, EXOSC8, FASTK, BTG1, NUP107, TTLL11, ADAT2, ADPRS, LRRC4, SF3A1, GANC, IKZF5,
RAB11B, ZNF574, MRPL44, CFAP119, ZNF615, CGGBP1, ZNF490, FAM168A, PYM1, LAMB1, FIG4, FOXP1, PCIF1, CYP2R1, ERI3, ZNF577, KDM5C, DARS2, MTMR9, DNAI1, UQCC1, NDUFS7, SIRT6, EP300, GRAP2,
TMEM217, PSMB1, TNRC6B, LIX1, CDK18, MCC, USP15, DHX33, KAT6B, GABRB3, KYAT1, RAB38, BCL9, GPBAR1, ZNF613, EIF3E, ANKRD40, ZMYM4, ZC3HC1, PAPPA, ERAP1, COX10, DGLUCY, CCBE1, TYW2,
RCAN3, COMMD9, ELMO2, PCCB, KLHL28, RTEL1, TMTC2, MID1, MAF1, TNPO3, RAD52, RPS8, AMOTL2, PDCD2, CACYBP, GATAD2A, TOMM40, SHOC2, SNRNP27, MANBAL, GOLPH3, KLHL20, PROKR1, PEX3, NDRG3,
NEU3, MARK4, FAM117A, KCNQ1, JSRP1, PPP1R21, AURKA, GTF3C3, NAA60, TRUB1, BRPF3, STRN4, CACNA1C, NDUFS2, HESX1, NKAP, CCAR1, CCDC157, ADAP2, KIAA1143, ATP5MF, ERCC6, LASP1, METTL3, FBXL19,
DHX15, ZNF2, TAF1D, SEPTIN9, TOMM40L, IPO4, MTMR8, NAA15, RPGRIP1L, PREB, NUP153, AKAP10, GRAMD4, SPG7, SNAP47, BFSP1, GPR39, HSPBP1, PPT1, TAFA4, MKKS, BBIP1, IPPK, CDS1, UBFD1,
YWHAE, CNPY4, PARD3, GABPB2, KXD1, CIPC, SLC39A7, TMEM80, ATP5PF, TVP23A, LEMD3, SCAF1, SLC12A8, BAG3, DCAKD, CNOT9, MYO1B, HDLBP, PPP1R14B, SMC3, CPNE1, TAB1, WLS, RAB5A, NREP,
RTEL1-TNFRSF6B, RAI14, CCDC57, EEF1AKMT4-ECE2, TSACC, AGBL5, RBBP9, PCED1A, TJAP1, MKLN1, TLE1, RPL13A, RPL27, DCP1B, MPHOSPH10, CLCN6, RFX3, GLG1, ARK2N, ZC3H11A, RASGRP4, WDR90, SMG5, TTC5, OXA1L,
LSG1, SPNS1, TRIR, FBXL18, LSM5, DEDD, MLEC, SFSWAP, MTHFR, MORN1, DENND2B, MIGA1, SLC35A1, GART, TRIM41, PUS10, TLE3, GALK2, PPRC1, DCAF6, CHCHD5, TOMM22, CEP41, SPEF1, PABPC4,
EPM2AIP1, RPS19, GABPA, CRIPTO, ANAPC1, HDGF, SEC11A, DNAJB12, CLK4, ISY1, CDC42SE1, RLIM, PIGU, MYBL2, SSU72, TANGO6, LRRC8A, MRPS10, NT5C2, TNS1, TMEM59, TP53, TRIP4, TMX4, DISC1,
TACO1, PAAT, TMA16, ZNHIT1, MTHFD2L, GTF2A1, HTRA2, WNT9B, COA3, CPNE4, NCAPD2, C12orf43, DYRK1A, POLR3E, CTH, IFRD1, SLCO5A1, NMNAT1, RPL12, VPS25, CATSPERG, CSTF1, DCTN4, MGME1, CNOT4,
ZNF561, TMEM168, ZNFX1, MRPS31, FGF19, MPI, RBM39, CBX2, MYNN, CRK, VARS2, FBXL12, MRPL3, TAF15, PRSS2, SACM1L, ESRP1, PPP6R3, SVIL, ZNF580, DDX39B, ZNF692, ATP5F1A, EFCAB7, SCD,
PRRC2C, WDR31, NR1H3, RACGAP1, STX16-NPEPL1, AFG2B, ZER1, ARF1, PSKH1, COPS2, GPBP1, CCDC25, NDUFAF1, SPOP, VIPAS39, SRP14, CHSY1, MT-ND4L, DPY19L4, CSNK1D, ALG1, USP21, SNRPF, MTCH2, GUF1,
SHF, VWA5A, EPCAM, PYROXD2, RPS27, BAMBI, ATP2C1, PLRG1, GRK6, NDUFC2-KCTD14, GID4, RPAIN, WARS2, YBX3, DHX8, PRCC, CAMK2D, VPS9D1, BRCA1, FAM162A, PEBP4, MGST2, SLC34A2, PSMD8, CXXC1,
ZNF197, LARP1, CCT7, CELSR3, CSTF2T, NLE1, ALG8, PPIE, PTCH1, IP6K2, CALD1, SOX5, SAFB2, ADAMTS6, COPS6, LRRC49, TBC1D2, APOA1, ZFAND3, DAXX, POMT2, PCF11, STX16, RFFL, C8orf44,
PHACTR4, NDUFA13, ZNF154, ERVK3-1, LRSAM1, ZNF286A, DNAJC30, SNX19, KCNN2, ALKBH3, P2RY6, BTBD19, RICTOR, ST18, AKT1S1, RPUSD4, TIMM22, PRORP, ANGPTL6, HMGN4, CCDC171, PRR4, USP30, S100A11, METTL2B,
PPP4R3A, SREK1IP1, RYR3, DTYMK, FOXN2, ZNF678, ZNF180, DMAP1, PPP6R2, ZCCHC4, RRP15, GPR107, FTO, HIBADH, PMEPA1, FAM228B, NCBP3, HMGXB3, ARPP21, MAML1, TBL3, GIT2, NAV2, ZNF496, VPS16,
AFP, EIF4G2, RNF26, C7orf25, AP3S2, MRPS11, ARHGAP1, BTRC, DUSP12, MRPL40, ZNF493, EIF4E3, GMEB1, FEM1A, PLEKHG2, HIRA, OSBPL8, LMF2, UBQLN4, CIT, NPLOC4, MRPL36, SART3, ALG11, MSANTD4,
DLST, PDIA5, VPS45, RAPGEF2, MCM10, RRM1, BACH2, PLOD3, AIDA, ZSCAN25, RBM6, AUP1, PNPT1, RAC1, CHGB, TIMM9, RACK1, SLC39A2, TMEM128, EIF2AK3, TRAK2, TMEM39A, ZNF614, RBM3, GTPBP8,
FBXW8, ZDHHC18, HSD17B14, NUP188, SGSM2, SCNN1A, PSMC2, CASC3, PCDH19, ZNF586, CCDC117, MIA3, SLX9, TUT1, EPB41L4A, NAA16, CACNG8, CNOT2, NAGPA, CDKL3, CCT2, MT-CYB, NME2, TRDMT1, MRPL17,
MACF1, C2CD5, ID3, NIP7, BCAT2, ZFP37, STK40, ILK, RCE1, LRMDA, COX20, MCRIP2, IGF2BP3, ZNF81, SUMF1, PLBD2, MED13, ZIC2, SPATA13, DNAJC8, ABRAXAS2, EXOC6B, CCT3, RNASE4, ARMH4,
SRP19, GPR55, ACVR1, HSPA9, CDK5RAP2, CLK1, REXO2, ANKRD24, HELQ, OTUB1, DEAF1, THAP2, ZNF260, SETD3, RAB30, MRPL47, ZNF747, EXOSC2, ZNF214, EIF5A, STAB2, GBA1, TMED10, SCFD1, ZNF790,
ZNF507, TRIP10, SCAF8, WDR24, RAD23A, NXN, NDUFC1, HMGN1, TRMT112, GPR19, UBA52, RXRB, METTL2A, CAPZA1, DHX35, VCPIP1, SLC44A1, WIZ, ANGEL2, PPP1CC, DRC9, FADS3, SPAG7, ZNF749, CNOT10,
TPCN1, MTOR, DHRS7B, SNX18, ETAA1, BSCL2, COG8, SLX4IP, TMT1A, CARD8, NHSL2, RBBP6, NDUFAF8, PDE11A, BCAR3, PLEKHG3, UQCRH, ZNF366, TIMM13, SRCIN1, ABI2, SLC39A3, TZMP1, C20orf96, COQ9,
HEXIM2, NCDN, ZNF292, PROSER3, FRAT1, CDK12, SMYD3, DNAAF5, ZNF570, SRSF5, CLTC, SF3B6, ADNP, GALNT6, ZWILCH, NXT2, NCAPH2, DDX3X, PRAG1, HNRNPD, NNMT, RNF213, NDUFA5, DDX54, MED1,
ENOPH1, C1orf50, ILF3, SNAPC3, KHDC4, PREPL, BRI3, ORMDL2, STIM1, CYB5D2, EYA1, CDC45, OSCAR, SECISBP2L, ID1, GGA3, PRRG2, SEPTIN11, XPO6, SLC36A4, VOPP1, TCF4, SOCS5, COG1, MTX1,
CSTF3, ZNF222, CDK7, SF3B3, FRMPD2, ECSIT, CLPTM1, SYNRG, EPSTI1, NUDT5, DIABLO, TRIP12, USP47, MRPL13, SZRD1, AATF, MED18, TAS1R1, ALG10B, MDC1, DNAJC13, ZHX1-C8orf76, MYADM, TOP3B, KEL,
RAB18, CLDN5, SDHAF3, ANG, PPP2R3C, AKAP17A, TMEM131, HNRNPA0, APBA2, PEMT, TNNT2, DEPTOR, TRA2B, SLC17A5, GPATCH3, SMG8, EIF2D, MRPS34, PIAS4, SERP1, ATXN7L2, ALDH3A2, HBP1, NSG1, REXO1,
ACTR3, NUP35, EIF2A, ARID4A, FILIP1, SIRT2, ZSCAN12, ZNF585B, VILL, NOSIP, SRSF7, CSAD, ZNF274, TSLIG3B, CDK6, OGT, C3orf38, MFN2, RSPO4, TAF6, MPDU1, NKAPD1, LAMTOR2, NGDN, TRMT13,
RPRD2, ZNF514, CIMIP6, SYT1, ANP32E, METTL16, PICALM, LIN52, CLSTN1, THAP1, PSMB4, EIF3G, MORF4L1, TBP, WBP4, SMAP2, SOWAHB, TARDBP, ALDH6A1, CNIH1, EIF1B, ZNF791, LGR4, PPEF1, SLC24A1,
SARNP, SELENOP, SLC51A, PSTK, EHD3, GOLGA3, GARIN1B, MS4A3, PHB2, ATP13A1, GALNT10, WDR83, OGA, RGL2, CAB39L, CCNT2, KRTAP13-3, MDM2, MED25, SLC33A1, DIAPH1, DENND1A, CLIC5, PPP1R3F, COPS5,
SCAND1, COQ8B, FBXO36, ZNF432, THY1, RNF125, TCOF1, CCAR2, DOLK, ECH1, SCYL3, POLR3D, TTC1, CBFA2T2, FAR1, H3C1, ZNF814, ZBTB11, FAM114A2, NDUFS1, ZNF776, GRPEL2, FTSJ3, ALG5, GEMIN6,
MNAT1, ZBED8L, C17orf75, JPH1, CELF3, MMADHC, CRBN, MCM3AP, TMX2, HNRNPA1, MRPS14, TRAJ56, EPS8L1, TAF3, DPAGT1, RCAN1, KPTN, ZNF175, CEP164, YARS2, TOMM34, XPO4, FDX2, SYNE1, PPP1R18,
PLXNA2, SRRM2, B4GALT7, RNPEP, INTS12, C1orf21, ZNF562, RTTN, AP3S1, DDX17, GOSR1, CDC123, DDX55, NDUFS6, UTP3, NUP160, FBXO31, ALPK2, TM2D1, RNF220, CTCF, MED23, UBE4B, C1orf174, TVP23B,
RBM19, BKGD, ZCCHC3, ASXL1, MTO1, STAU2, NCOR1, DUSP29, ITGB1, WDR11, AQR, SH3BP4, MBD5, RFXANK, HADHA, CNGA4, AIP, VPS35L, ARHGEF1, LRP3, NRARP, THAP6, RBM8A, DCAF15, WDR53,
ELAVL4, ZNF28, ZNF121, HHIP, AKAP9, STRIP1, MS4A4A, ATP6V0C, MCMBP, SRSF3, PSMB7, GALC, CCDC90B, NFE2, KAT6A, SUMO2, RAB14, GFPT2, MDK, UBE2G1, DRAP1, GTPBP3, ZNF785, OLFML3, CUL4A,
CAMLG, ZNF689, MRPL16, BLOC1S5-TXNDC5, STEAP1B, ZBTB17, SH2B1, ATP7B, SHE, PNPLA6, PRR14, POLB, TSPAN10, CCNG2, MESD, TCN2, MICAL2, CAMKMT, GFM2, RFX6, APLF, INTS5, WDR43, MRPL35, MRPL39,
CYB5R2, CBY1, PRH1, UBE3A, ERH, C1orf159, RBM4, TXNRD2, PPFIBP2, GANAB, RUVBL1, SSBP1, XPC, RBMXL1, PLXDC1, HAS3, IL5RA, AGK, MAPRE2, EPC2, IER2, TNFRSF19, CEP250, ZFAND6, LATS1,
SNX29, AFDN, UNC79, NDC80, ZNF594, IGF1, PRPF38A, PSMC3, CCDC43, EXOC4, MFSD11, LRRC27, ATE1, VPS13B, SOCS2, AFG1L, PAQR8, EDC4, RANBP1

Transcription factor: SOX17 (SRY-box transcription factor 17)
